GO term: GINS complex
Species: Candida albicans SC5314
Database: Gene Ontology annotations
Description: A heterotetrameric protein complex that associates with replication origins, where it is required for the initiation of DNA replication, and with replication forks.
Identifier: GO:0000811
Synonyms: Go, Ichi, Ni and San complex
Parent terms: is a DNA replication preinitiation complex; part of nuclear chromosome
Aspect: cellular component
Evidence codes: IBA biological aspect of ancestor

Genes annotated directly: part of, IBA (4):
- PSF1 (DNA replication protein)
- PSF2 (DNA replication protein)
- PSF3 (DNA replication protein)
- SLD5 (DNA replication protein)
